cerebral palsy
Homo sapiens, Alliance of Genome Resources disease annotations

A brain disease that is caused by damage to the motor control centers of the developing brain during pregnancy, during childbirth or after birth, which affects muscle movement and balance.

Identifier: DOID:1969
Synonyms: congenital cerebral palsy; CP; infantile cerebral palsy
Parent terms: is a Chronic Brain Damage
Child terms with annotated genes: spastic cerebral palsy (14); Renpenning syndrome (1)
Evidence codes: IAGP association of genotype and phenotype; IEA electronic annotation

Associated genes (6):
- ADD2 (adducin 2): implicated via orthology, IEA based on hts (Dme)
- AGAP1 (ArfGAP with GTPase domain, ankyrin repeat and PH domain 1): implicated via orthology, IEA based on agap1 (Dre)
- ALOX5AP (arachidonate 5-lipoxygenase activating protein): implicated, IAGP PMID:18977990
- AIF1 (allograft inflammatory factor 1): marker via orthology, IEA based on Aif1 (Rno)
- ADD3 (adducin 3): implicated via orthology, IEA based on hts (Dme)
- ADD1 (adducin 1): implicated via orthology, IEA based on hts (Dme)

Further genes annotated to more specific terms (12):
- SEC31B (SEC31 homolog B, COPII component)
- KANK1 (KN motif and ankyrin repeat domains 1)
- AP4M1 (adaptor related protein complex 4 subunit mu 1)
- WDR45B (WD repeat domain 45B)
- AP4B1 (adaptor related protein complex 4 subunit beta 1)
- AP4S1 (adaptor related protein complex 4 subunit sigma 1)
- SEC31A (SEC31 homolog A, COPII component)
- PQBP1 (polyglutamine binding protein 1)
- GAD1 (glutamate decarboxylase 1)
- HPDL (4-hydroxyphenylpyruvate dioxygenase like)
- AP4E1 (adaptor related protein complex 4 subunit epsilon 1)
- GAD2 (glutamate decarboxylase 2)
